HuBMAP ASCT+B Augmented with RNA-seq Coexpression
Organism: Homo sapiens
Source: Harmonizome
Anatomical structure and cell type biomarker annotations from the HuBMAP ASCT+B tables, augmented with RNA-seq coexpression data from ARCHS4

PITX2, SIM1 (Brain_CT2_Splat 413)
GJC1, HCN4 (Heart_CT1_pacemaker cell)
ETNPPL, GLI3 (Brain_CT2_Astro 54)
VIPR2 (Brain_CT2_ULIT 134)
CD34, CD8A, PECAM1, THBD, VCAM1 (Spleen_CT1_Splenic endothelial cell)
CTXN3 (Brain_CT2_LRL 318)
IL3RA (Large intestine_CT1_dendritic cell)
DRD2, MME (Brain_CT2_MSN 207)
HDC, KIT, MCPH1 (Small intestine_CT1_mast cell)
PGR, TBX3 (Brain_CT2_Splat 431)
OTP, ZIC1 (Brain_CT2_Splat 420)
APOE, EDNRB, TNC (Brain_CT2_Astro 60)
IL3RA (Small intestine_CT1_dendritic cell)
EBF2, PAX5 (Brain_CT2_Splat 387)
CMTM8, CXCL14, LYPD6, TAC3 (Brain_CT2_CGE 296)
CD19, CD4, FOXP3 (Large intestine_CT1_T reg)
FHIP1A, NPFFR2, ONECUT2 (Brain_CT2_EMSN 227)
PLEKHH2, SEMA3C, SYT2 (Brain_CT2_Midi 444)
LHX8, SLC5A7 (Brain_CT2_Splat 400)
CD27, PECAM1, SDC1 (Palatine tonsil_CT1_plasma cell)
CARTPT, PNOC, RGS16 (Brain_CT2_Thex 453)
AIFM2, DDR2 (Blood vasculature_CT1_fibroblast)
EBF2, LMX1A, PITX2 (Brain_CT2_Splat 383)
SQSTM1 (Large intestine_CT1_squamou)
HPSE2, POSTN, THEMIS (Brain_CT2_DLIT 150)
SST, TRPC6, VCAN (Brain_CT2_MGE 253)
DDR2, SCGN (Brain_CT2_CGE 277)
CD93, GIMAP4, GIMAP6, GIMAP8, PECAM1 (Spleen_CT1_Lymphatic Endothelium Cell)
EBF2, EBF3, LEF1, LGR5 (Brain_CT2_Splat 370)
PIEZO2, SULF1 (Brain_CT2_MGE 262)
